Organism: Homo sapiens
Source: DSigDB
Evidence: kinase inhibitor profiling, RBC panel

Targets (30):
- NTRK3 (neurotrophic receptor tyrosine kinase 3): 1.01% of control activity at 0.5uM
- YES1 (YES proto-oncogene 1, Src family tyrosine kinase): 13.38% of control activity at 0.5uM
- STK11 (serine/threonine kinase 11): 5.77% of control activity at 0.5uM
- TNK2 (tyrosine kinase non receptor 2): 4.93% of control activity at 0.5uM
- STK16 (serine/threonine kinase 16): 12.72% of control activity at 0.5uM
- GSK3B (glycogen synthase kinase 3 beta): 12.58% of control activity at 0.5uM
- GSK3A (glycogen synthase kinase 3 alpha): 7.31% of control activity at 0.5uM
- NUAK1 (NUAK family kinase 1): 2.81% of control activity at 0.5uM
- MAP4K4 (mitogen-activated protein kinase kinase kinase kinase 4): 11.58% of control activity at 0.5uM
- CLK4 (CDC like kinase 4): 6.19% of control activity at 0.5uM
- AURKA (aurora kinase A): 9.78% of control activity at 0.5uM
- CAMK2A (calcium/calmodulin dependent protein kinase II alpha): 12.24% of control activity at 0.5uM
- STK4 (serine/threonine kinase 4): 8.29% of control activity at 0.5uM
- FYN (FYN proto-oncogene, Src family tyrosine kinase): 12.97% of control activity at 0.5uM
- FGR (FGR proto-oncogene, Src family tyrosine kinase): 11.63% of control activity at 0.5uM
- CDK6 (cyclin dependent kinase 6): 10.23% of control activity at 0.5uM
- TYK2 (tyrosine kinase 2): 9.42% of control activity at 0.5uM
- PHKG1 (phosphorylase kinase catalytic subunit gamma 1): 8.06% of control activity at 0.5uM
- STK3 (serine/threonine kinase 3): 4.81% of control activity at 0.5uM
- MAP3K9 (mitogen-activated protein kinase kinase kinase 9): 7.06% of control activity at 0.5uM
- MAP3K11 (mitogen-activated protein kinase kinase kinase 11): 10.48% of control activity at 0.5uM
- FLT3 (fms related receptor tyrosine kinase 3): 1.07% of control activity at 0.5uM
- NTRK2 (neurotrophic receptor tyrosine kinase 2): 1.62% of control activity at 0.5uM
- RPS6KA1 (ribosomal protein S6 kinase A1): 8.85% of control activity at 0.5uM
- RPS6KA2 (ribosomal protein S6 kinase A2): 12.14% of control activity at 0.5uM
- MELK (maternal embryonic leucine zipper kinase): 13.12% of control activity at 0.5uM
- NTRK1 (neurotrophic receptor tyrosine kinase 1): 3.84% of control activity at 0.5uM
- CDK5 (cyclin dependent kinase 5): 14.33% of control activity at 0.5uM
- INSRR (insulin receptor related receptor): 2.77% of control activity at 0.5uM
- RET (ret proto-oncogene): 1.22% of control activity at 0.5uM

Compound: Indirubin Derivative E804
